Transcription factor: NR1H4 (nuclear receptor subfamily 1 group H member 4)
Species: Homo sapiens
Database: ChEA3 tissue library, ovary
Content: genes co-expressed with the factor in samples of this tissue

Co-expressed genes (300):
ITIH2, SERPIND1, HABP2, C2orf72, KLKB1, F9, ABCG5, NPC1L1, DMGDH, GSTA2, SLC17A2, DPYS, HAO1, APOC1P1, C8A, UROC1, PAH, APCS, APOF, A1CF, F11, HSD17B13, MTND4P20, ADH6, AMDHD1,
CPB2, GBP7, SAA4, AFM, APOM, HJV, FETUB, FMO3, AKR1C4, ALB, AL135787.1, APOC1, NAT2, G6PC1, CYP4F2, SULT2A1, CFHR5, FGA, SERPINA4, CYP2C8, EHHADH, GC, GLYATL1, TF, ORM2,
PON1, HPD, AGXT2, ATF5, SERPINC1, HPR, ARSL, CCT8P1, AZGP1, SLC30A10, PROC, APOH, PLG, EPHX2, ACSM5, CCND2P1, MTARC2, PKLR, SERPINA1, MOGAT2, FGG, APOC4-APOC2, LECT2, ADH1B, SERPINA6,
RDH16, C8B, KNG1, FYTTD1P1, SLCO1B1, GLYAT, ACOX2, ABCB4, RP11-404G16.2, APOA2, FABP1, UGT2B4, ITIH3, SERPINA7, CIDEB, SLC38A4, PZP, F10, SLC28A1, ARG1, MASP2, ADH1C, CFHR1, CFHR4, C5,
C6, BHMT, MASP1, TTR, SLC2A2, DNASE1L3, AMBP, CYP2A6, CYP2C9, ADH1A, HSD17B6, ABCG8, SLC10A1, XXBAC-BPG116M5.17, ITIH1, SLC6A1, ITIH4, FGB, VTN, GCKR, CYP3A4, RBP5, HNF4A, ASGR2, APOA5,
SMLR1, GYS2, PCSK6, CYP4A11, UPB1, GLS2, GBA3, HPX, SERPINA3, APOB, PIPOX, FBP1, FGL1, SLC43A1, PFKFB1, NR1I3, DRD1, AKR1C8, SLC25A18, HIGD1AP11, ALDOB, RNF128, C3P1, APOA4, CLEC4G,
ABAT, ORM1, RGN, F13B, FAM90A11, ABCB11, ADH4, ALDH1L1, FCN3, APOC4, OIT3, APOA1, MTTP, PON3, GLT1D1, RBP4, AGT, APOL5, RP11-545G3.2, C4BPA, GPLD1, OR6J1, SRD5A2, DBH, F2,
SPINK1, UGT2B10, CYP27A1, PRKAB2, CLCA1, BAAT, ASGR1, GHR, CYP7A1, DEFA8P, DEFA9P, KIR2DS1, INHBC, ISX, FAM47E-STBD1, CCL26, KIR2DL5A, PI4KA, RP11-35N6.6, TFR2, AKAP1, CYB5A, C9, UGT1A1, VN1R48P,
PRODH2, KHK, ANGPTL3, SLC22A1, TTPA, MAT1A, AGMAT, LIPC, APOC3, NR1I2, CFHR3, RP5-1155K23.4, MBL2, SERPINA11, BHMT2, CYP8B1, APOC2, F7, ACSM2B, SLC22A7, TAT, CRYL1, CRKL, GPD1, AHSG,
VSIG1, TMEM220, HYAL1, CPN2, MAPK6P4, RORC, ANG, HSD17B2, ACSM2A, HAO2, CD5L, HRG, GATM, SLC38A3, CDO1, ETFDH, FGGY, INHBE, AGTR1, C1RL, FOXA3, GLYCTK, TTC36, GDF7, FTCD,
OR2T11, C8G, SNAP29, MST1L, SIGLEC30P, CTA-246H3.8, PCK1, VNN1, MLXIPL, GLULP3, TMEM140, RP11-618I10.4, CFL1P5, RPL32P35, GRK5, PI4KAP2, CFHR2, HGFAC, TAAR3P, CYP2E1, ABCC6, IQGAP2, ARL6IP1P2, HLFP1, RP11-790I12.6,
CTD-2104P17.1, MAPK6P2, MYRIP, RP11-38O14.5, RP11-618N24.1, GAS2L1P1, AC019178.2, FRG2LP, PGLYRP2, SMPDL3A, RP11-571M6.15, SARDH, UGT1A12P, IFIT6P, GRHL3, SETP6, ALDH4A1, PRR18, IL3, RP11-643A5.1, HAAO, RP11-697H10.1, SMYD1, KANK1, TMPRSS6
